GOBP_REGULATION_OF_BROWN_FAT_CELL_DIFFERENTIATION
Mus musculus, MSigDB 2026.2.Mm, GO biological process

regulation of brown fat cell differentiation

Exact source: GO:0090335

Members (28):
- Mecom (MDS1 and EVI1 complex locus)
- Flcn (folliculin)
- Sirt1 (sirtuin 1)
- Ffar4 (free fatty acid receptor 4)
- Cbx4 (chromobox 4)
- Pim1 (Pim1, proto-oncogene, serine/threonine kinase)
- Mapk14 (mitogen-activated protein kinase 14)
- Fndc5 (fibronectin type III domain containing 5)
- Dusp10 (dual specificity phosphatase 10)
- Rreb1 (ras responsive element binding protein 1)
- Slc7a10 (solute carrier family 7 (cationic amino acid transporter, y+ system), member 10)
- Sox13 (SRY (sex determining region Y)-box 13)
- Hnrnpu (heterogeneous nuclear ribonucleoprotein U)
- Fto (FTO alpha-ketoglutarate dependent dioxygenase)
- Zbtb7b (zinc finger and BTB domain containing 7B)
- Bmp7 (bone morphogenetic protein 7)
- Ptgs2 (prostaglandin-endoperoxide synthase 2)
- Prdm16 (PR domain containing 16)
- Tfe3 (transcription factor E3)
- Six1 (sine oculis-related homeobox 1)
- Vstm2a (V-set and transmembrane domain containing 2A)
- Trpv4 (transient receptor potential cation channel, subfamily V, member 4)
- Lep (leptin)
- Mtor (mechanistic target of rapamycin kinase)
- Pin1 (peptidyl-prolyl cis/trans isomerase, NIMA-interacting 1)
- Metrnl (meteorin, glial cell differentiation regulator-like)
- Napepld (N-acyl phosphatidylethanolamine phospholipase D)
- St6gal1 (beta galactoside alpha 2,6 sialyltransferase 1)
